Regulator: mmu-miR-465c-5p
Species: Mus musculus
Database: RegNetwork

Targets (209):
Tcf7l2, Pola1, Zfp292, Os9, Numa1, Ctnnd2, Aplf, Socs4, Snca, Ssxb1, Otor, Izumo1r, Crls1, Lim2, Morc3, Ppfibp1, Boc, Oaz1, Tm6sf1, Kmt2b, Ambn, Dlk1, Rbm12b1, Xlr4b, Coq10b,
Kcnj6, Adam28, Gpr141, Lin52, Cpne2, Kifbp, Dars1, Kalrn, Dmrt2, Ugdh, Actl6a, Mef2c, Slc35f4, Rras2, Smim15, Cep192, Bloc1s2, Nherf2, Synj2bp, Pcdh9, Tdrd9, Elovl7, Smc3, Klhl13, Sec11c,
Wdr20, Myf6, Dmrtc2, Hcfc2, Rnls, Styx, A830018L16Rik, Gm773, Pum1, Lrrk2, Oosp1, Hnrnph1, Pdhx, Prkcd, Lgr5, Atp6ap2, Armcx5, Sult1c2, Arhgap44, Ints5, Hmgb2, Serpinb7, 1700129C05Rik, Tpm1, Ncoa6,
Sis, Zmynd11, Hnrnpr, Agtpbp1, Pih1d1, Hnrnpab, Dnmt1, Trpc1, Gpr101, Nap1l3, Zbtb20, Tacc2, Mogs, Tent5c, Gm815, Kdm3a, Mpped2, Pdcd4, Lect2, Dcaf8, Snrnp48, Mdh1, Pak1, Cog1, Mat2b,
Vdac2, Ncdn, Pmis2, Plaat1, Rbm18, Figla, Foxg1, Cep55, Rpl23a, BC003331, Stc2, Washc5, Gprasp1, Traf3ip2, Cnih1, Foxd3, Slco6c1, Oaz2, Lmo3, Zfp449, Mpc2, Il6, Cdkn1c, Frmd4a, Evi5,
Hprt1, Slc20a1, Cd2ap, Slc22a4, Snapc1, Mmp20, Atf7ip, Map3k5, Klf11, Tac1, Ptchd1, Dock7, Armcx1, Zcchc12, Vkorc1l1, Ccdc68, Ube2s, Cntn3, Gde1, Nr5a2, Insl5, Vdac3, Tmigd1, Zfp512, Dctn3,
Trdn, Snx2, Tmsb4x, Mtcp1, Ptbp3, BC049715, Gdpd1, Hopx, Sema6d, Fam135a, Wdr45, Pnrc1, Hoxd3os1, Msl3, Eif2s1, Pank3, Cp, Has2, Atp13a5, Usp1, Khdrbs3, Arap3, Cycs, Muc13, Dis3,
Ints15, Gabra6, Gpr85, Pramel17, Acp7, Mark3, Lcor, Lbp, Mtus2, Grik1, Prkg2, Fzd5, Usp8, Nup205, Tat, Gtf2ird1, Cdr2l, Defb45, Cbx8, Pigf, Dync1i2, Slc9a7, Crispld1, Tmem108, Parp8,
Rraga, Hpgd, Il1a, Map2k1, Rhoq, Osbpl1a, Bri3, Krt27, Alyreffm1
